Organism: Homo sapiens
Source: miEAA, NPInter mature

microRNAs (23):
hsa-miR-186-3p, hsa-miR-147b-3p, hsa-miR-219a-5p, hsa-miR-141-3p, hsa-miR-200a-5p, hsa-miR-494-3p, hsa-miR-876-5p, hsa-miR-204-3p, hsa-miR-370-3p, hsa-miR-3167, hsa-miR-346, hsa-miR-211-3p, hsa-miR-500b-5p, hsa-miR-19b-1-5p, hsa-miR-362-5p, hsa-miR-3666, hsa-miR-376b-3p, hsa-miR-384, hsa-miR-1298-5p, hsa-miR-302a-3p, hsa-miR-3129-5p, hsa-miR-202-3p, hsa-miR-376a-3p

microRNA set: RP11-344P13.1
